Organism: Mus musculus
Source: Enrichr library MGI Mammalian Phenotype 2017
Set type: genes associated with a phenotype

Genes (126):
A1cf Aatf Actr3 Ap1g1 Ap2m1 Arfgef2 Arpc3 Atp6v0c Aurka B3gnt5 Birc5 Brk1 Capn2 Capn5 Casp8ap2 Ccnk Ccnt2 Cdc20 Cdc73 Cdca8 Cdh1 Cdk1 CDK11A Cdk8 Cdx2
Chchd3 Chd4 Ctnna1 Cttn Ddx20 Dmap1 Dnajc17 Dsc3 Dtl Ect2 Eif3b Eif6 Emg1 Endog Eomes Ercc2 Esco2 Evx1 Faf1 Fasn Fbl Fbxo5 Fen1 G2e3 Ggn
Gli3 Gmnn Gnl3 Hnrnpl Hsbp1 Ints1 Itgb1 Kit Klf5 Kmt2a Kmt5a Lims1 Mapk8ip1 Med21 Nasp Nup214 Odf2 Pcna Pcsk1 Pcyt1a Pdcd2 Pes1 Pfn1 Pikfyve Pla2g3
Plcb3 Plk1 Plrg1 Pnn Pomt2 Ppm1b Prkra Prpf19 Psmc3 Psmc4 Pum1 Racgap1 Rbbp8 Rbm19 Rfx1 Rgs14 Rmp64 Rpa1 Rpsa Rrm1 Ruvbl1 Sec24d Sf3b1 Skil Smarca4
Smn1 Snrnp200 Spout1 Srsf3 Supt6 Taf8 Tead4 Timm23 Tkt Tmed10 Top1 Topbp1 Tpm3 Trrap Ttyh1 Tubg1 Tyr Ubr3 Ubtf Uros Vcp Wdr36 Xab2 Rad51 Zfp335
Zfp830

Set: MP:0011094 embryonic lethality before implantation, complete penetrance
